# Mitogen-activated protein (MAP) kinase phosphatase

Organism: Homo sapiens
Source: Harmonizome dataset InterPro Predicted Protein Domain Annotations
Set type: protein domain
Association: protein-protein domain associations by sequence similarity to domain signatures
Measurement: association by computational motif search

Genes (10):
- DUSP1 (dual specificity phosphatase 1)
- DUSP7 (dual specificity phosphatase 7)
- DUSP9 (dual specificity phosphatase 9)
- DUSP6 (dual specificity phosphatase 6)
- DUSP4 (dual specificity phosphatase 4)
- DUSP16 (dual specificity phosphatase 16)
- DUSP2 (dual specificity phosphatase 2)
- DUSP10 (dual specificity phosphatase 10)
- DUSP8 (dual specificity phosphatase 8)
- DUSP5 (dual specificity phosphatase 5)

Link: https://www.ebi.ac.uk/interpro/entry/IPR008343
